Organism: Rattus norvegicus
Source: miEAA, GO Annotations indirect mature

microRNAs (22):
- rno-let-7d-5p
- rno-miR-1-3p
- rno-miR-146a-5p
- rno-miR-15b-5p
- rno-miR-16-5p
- rno-miR-21-5p
- rno-miR-214-3p
- rno-miR-27a-3p
- rno-miR-290
- rno-miR-29a-3p
- rno-miR-30b-5p
- rno-miR-320-3p
- rno-miR-322-5p
- rno-miR-331-3p
- rno-miR-34a-3p
- rno-miR-34a-5p
- rno-miR-351-3p
- rno-miR-378a-3p
- rno-miR-494-3p
- rno-miR-652-3p
- rno-miR-99a-5p
- rno-miR-9a-5p

microRNA set: animal organ morphogenesis (GO:0009887)
